# posterior iris synechia

Organism: Rattus norvegicus
Source: Rat Genome Database, Mammalian Phenotype annotations

adhesion of the iris to the capsule of the lens or to the surface of the vitreous body

Genes whose perturbation gives this phenotype (1):
- Brca2 (BRCA2, DNA repair associated): PMID:16964288

Identifier: MP:0011482
Synonyms: posterior iris synechiae; posterior synechia
Parent terms: is a iris synechia
